# Structural heart defects-renal anomalies syndrome

Organism: Homo sapiens
Source: Orphanet rare diseases and associated genes

Associated genes (1):
- TMEM260 (transmembrane protein 260): disease-causing germline mutation(s) (loss of function), PMID:37186866 PMID:34612517

Identifier: ORPHA:689822
Parent terms: is a Rare syndrome with cardiac malformations; is a Multiple congenital anomalies/dysmorphic syndrome without intellectual disability; is a Syndromic renal or urinary tract malformation; is a Genetic multiple congenital anomalies/dysmorphic syndrome without intellectual disability
